Transcription factor: TGIF2LY (TGFB induced factor homeobox 2 like Y-linked)
Species: Homo sapiens
Database: ChEA3 tissue library, ovary
Content: genes co-expressed with the factor in samples of this tissue

Co-expressed genes (300):
RPL7AP23, RP11-397G5.2, PCNAP3, LRFN2, KRTAP5-3, HOMER2P2, PDX1, POM121L3P, OR7E109P, RP11-54D18.4, CD5, OR11G2, RP11-989E6.1, GUSB, AC008522.1, OR6B3, RP11-419C19.1, OR51B8P, THRA, RP11-548K12.1, RP11-347H15.5, UQCRC1, RP11-159H10.4, RP11-113D19.9, PRSS29P,
HSPBAP1, C4orf17, CTB-20D2.1, DRC8, C19orf84, ARHGEF28, MRPL40, KRT17P6, FAM25EP, NRBF2P2, GAPDHP49, OR13D2P, BMP4, EFL1P2, RP3-406C18.1, RP11-548B3.3, HOATZ, RP11-6F2.3, DPRXP4, TMEM185AP1, CD177, RAB3C, UBQLN4P1, PCDHB4, OR11N1P,
ANKMY1, RP11-195E2.1, EFHB, EYA1, TPTE2P2, KRTAP8-1, C2CD2L, NDUFAF3, CTBP2P6, CTD-3145H4.1, HNRNPUL2-BSCL2, SNURF, IBA57, INO80B, TAF15, AHCYP8, RP11-730G20.2, HSP90AB6P, RP11-503I22.2, SRP54-AS1, SIGLEC31P, FAM193A, TNIP3, AZGP1P1, UCKL1,
OR8C1P, FTH1P7, PPP1R1AP1, METTL3, EXOC3L4, METTL16, MUC21, RPL12P34, CASTOR3P, COX20P1, RPL23AP35, MYH16, FASLG, BTBD9, VAMP1, GTF2IRD1, UGT1A7, POM121L8P, HNRNPA1P31, NFIX, KRT8P34, ODAD4, DIPK1C, PCARE, NEDD9,
NUCLEOLINP1, PITPNM3, KRT17P1, ZFAND3, TAOK3, FAM197Y7, GALR1, HSPD1P14, GS1-54N10.1, ABC12-47964100C23.1, ITGAE, SNAPC4, CCSER2, RPS18P1, TMEM151B, ENSAP1, SOX5, POLR2CP1, AC007312.3, ZNF839, ZNF675, TTLL11, PGA4, TMUB2, ALG3,
AK7, SSX2, RP11-509P12.1, DOC2GP, RP11-274B21.2, AL133244.1, SYT1, TRBV11-3, RP11-334L9.1, AC098831.4, TNFRSF13B, TSPAN17, UTP14C, AKIRIN1P2, YTHDF1P1, LHFPL6, SUMO4, DDX52, HRK, RP11-125H8.1, IL2RA, TJP3, CTC-498M16.3, AKAP8P1, FO538757.2,
MARCHF3, GTF2IP13, POM121L6P, GSG1L, GFRAL, PRELID3BP4, CACFD1, STAG3L3, RAB9AP4, BUB1B-PAK6, GRM4, RP11-386G11.11, AC017079.3, SUN2, PLAGL1, TMEM54, CH507-42P11.8, RPL17P12, AHCYL2, RP11-110F24.1, CRACD, PUS7L, KLF2P4, SLC30A2, TRPV1,
SEMA6D, RP11-420K14.9, C10orf53, EIF4E2P1, NFU1P1, ACTR6, NLRP3, CDH19, LRRC15, ELL2P3, BTNL9, PXMP4, RP11-490G8.1, CROCCP5, OXCT2P1, NUDT19P5, YEATS2, OR52R1, RP11-452D2.2, RBM5, SPATA33, SSX2B, RUNDC3B, RP11-18O11.1, OR8Q1P,
PABPC1P2, RP11-716D19.1, RASA4DP, LRRC75B, SMG7, COLEC12, CLIP2, FBLN5, CFAP20DC, CHRNA2, CICP4, GTF3AP6, GRM2, OR2AF1P, ODAD3, ABHD11, B3GAT3P1, ZNF736P10Y, RP3-403A15.1, PIGFP2, ENOX2, AC010518.2, HINT3, GCFC2, HIGD1AP15,
SMARCA2, ADAMTS12, AKAP1, RAB42, EIF6, FEN1P1, PVRIG, PHOSPHO2, SPIRE1, CYP2C61P, FNDC1, DHX36, CH17-212P11.6, RP11-272J7.6, CASTOR2, DAZ1, RP11-79J24.1, ZNF736P6Y, TOP3BP1, SNX18P24, RP11-135M8__A.1, LL22NC03-48A11.14, FAR2P2, OPRD1, PLCB1,
RP11-395E19.5, GOLGA6L16P, CH17-184J24.3, CH17-184J24.4, CH17-220P3.1, CH17-220P3.2, CH17-220P3.3, AC005042.1, AC006335.10, AC006335.6, AC006366.3, AC006445.1, AC006499.9, AC007274.2, AC007322.1, AC007322.3, AC007322.5, AC007322.7, AC007742.3, AC007967.2, AC007967.3, AC007967.4, AC008622.1, AC008641.1, AC009491.2,
AC009947.2, AC009947.5, AC010086.1, AC010086.5, AC010141.1, AC010141.4, AC010141.6, AC010141.8, AC010154.2, AC011380.1, AC012363.1, AC015818.6, AC016734.1, AC016991.1, AC018902.1, AC022210.1, AC023274.4, AC026449.1, AC055866.1, AC063956.1, AC063956.2, AC069499.1, AC073130.2, AC091304.1, AC098784.1
